autoimmune disease of gastrointestinal tract
Homo sapiens, DISEASES (Jensen lab), knowledge channel; confidence from 1 to 5

An autoimmune disease that is the abnormal functioning of the immune system that causes your immune system to produce antibodies or T cells against cells and/or tissues in the gastrointestinal tract.

Identifier: DOID:0060031
Parent terms: is a autoimmune disease; is a gastrointestinal system disease
Child terms with annotated genes: celiac disease (2); ulcerative colitis (6)

Genes annotated directly: confidence 5, MedlinePlus (8):
IL10RB PTPN2 IL10RA HLA-DQB1 ABCB1 HLA-DQA1 IRF5 IL23R
